Organism: Homo sapiens
Source: ChEA3 tissue library, lymphatic
Content: genes co-expressed with the factor in samples of this tissue

Co-expressed genes (300):
ACTN2, TNNI1, RP11-296A16.1, VASP, ASIP, RP11-497J7.2, TH, DEFB124, EPO, INMT-MINDY4, PABPN1L, SPMIP6, S100A6, RASGEF1C, RP11-730G20.2, ZNF833P, MYL2, RP11-146E13.5, RP5-874C20.8, PFN4, AMPD1, FRMPD4, CD81, IGHV5-51, RP11-578F21.6,
PTPRN, RPS16, ARPC4-TTLL3, IGLV8-61, SLN, LA16C-60H5.7, TRAV16, PGC, S100A9, FGF16, SYN1, TMEM59, FAIM2, MKX, GLYATL2, RPL28, HFM1, CFAP46, UBE2M, TRIM9, IRX6, RARRES2, RNF130, BEGAIN, EBF3,
TREM2, LRRC23, KCNQ4, WASHC3, TEX264, AUP1, TRIM63, C3, MCF2, TMIGD3, UNC45B, RNF25, MAP1LC3C, C7, ADGRB3, OSMR, XPNPEP2, MFGE8, PRPH, PPP1R3F, PCYT1B, PRDX5, LYG1, EFHB, GFAP,
FCN3, PSD, AQP11, KCNK2, MAP7D1, ATP5MF-PTCD1, LGALS12, MTIF3, SLC4A3, PRMT1, AC002985.3, EIF1, DNAAF11, TRAV8-2, FXYD6-FXYD2, NMNAT3, AC007192.4, GEM, RNF167, RP3-369A17.6, HS3ST2, TDRD3, CHURC1-FNTB, PTHLH, MYBPC2,
LXN, PMF1-BGLAP, SPAG7, CNGB1, NCAPH2, C11orf52, TRDN, NPM2, SPAG4, AMPH, SUGP1, TNNT2, ZNF34, ANXA11, STX4, CTD-2369P2.10, ATOX1, GRIK5, PSME1, THYN1, ANKZF1, GAL3ST1, SERPINF1, NOP10, ZFP37,
KLHL30, NTHL1, EIF2D, RP11-343C2.11, NHEJ1, PPIB, HCN2, COX7A2, ZNF572, HPGDS, ARHGAP44, CCDC124, ASB9, FKBP7, TFAP2E, BST2, AIMP1, METTL9, RGL3, NAE1, GET3, NRAP, OPTN, SNRPD2, LRRC24,
ILKAP, TMEM255A, CTHRC1, TJAP1, SPSB4, TM9SF3, TFPT, RP11-139G7.1, IL20RA, TRAPPC1, DRC10, RPS29P2, LOC102724594, FUBP3, RP11-762I7.5, DEFB117, RBMY2HP, CARMIL3, CORO6, NEK11, SEPTIN3, RTN2, SH3GL1P3, MAPRE3, SPIN2A,
GPX4, DALRD3, ZFP91-CNTF, RXFP1, HAUS8, GSTP1, SGSM3, CORO2B, TNNI2, GFI1B, TMEM219, MIR1199, RP11-793H13.10, RANGAP1, RAP1A, UQCR10, SDCBP, DBH, ILDR1, EBF4, CTNNAL1, DDX24, RAB2A, CLASRP, BCCIP,
DAZAP1, CABYR, FAM13C, SLC4A1AP, INTS10, RAC1P8, RP11-228G3.1, ATRIP, GRIP1, ENOX1, RP1-130H16.18, MED24, CDKN3, DYRK4, RP11-1012A1.4, HDDC2, ZNF653, ZNF143, XAB2, SPA17, MMP14, AC010141.8, DCTN2, PIWIL4, CACNA1S,
TMCO6, LRRC56, THOC6, MBD2, RPS6P23, FXR2, SFTPA1, ACOXL, TDRD7, MTMR14, XIRP2, GRIN2C, EIF2B3, RRBP1, ZSCAN20, PTPRA, RNF112, SPATA18, IFT27, PRCC, DNTTIP1, MRPL47, ACAP1, CIDEA, PTS,
ACTR5, MELTF, NOS2, STMN2, PLCG1, MON1A, CAST, TNNT1, PNPLA4, CH507-236L23.4, TOR1AIP1, PARP6, SLC25A12, THPO, UQCRC1, FGF1, RABAC1, EVC2, PALM2AKAP2, OCEL1, COP1, LMTK3, PRKN, THOP1, TYROBP,
MEIS3, MYOZ1, RIMS4, MTA2, CRELD2, BEX1, TRAF3IP2, BSPRY, MISO1, ZNF576, NRBP1, TTYH1, SORCS1, PTPRS, SMIM5, PMM1, CCDC154, CECR2, NUPR1, IGHVIII-20-2, ING4, ATP6AP2, SYT5, TRPM3, CLU

Transcription factor: MYF6 (myogenic factor 6)
